# Ridged cranial sutures

Organism: Homo sapiens
Source: Human Phenotype Ontology gene annotations

An overlap of the bony plates of the skull in an infant, with or without early closure.

Genes with this phenotype in their diseases (1):
- BICRA (BRD4 interacting chromatin remodeling complex associated protein): Coffin-Siris syndrome 12 (OMIM:619325, 2/12)

Identifier: HP:0010823
Synonyms: Cranial suture ridges
Parent terms: is a Abnormality of cranial sutures
